Organism: Homo sapiens
Source: HGNC gene groups

Members (4):
OPRL1, OPRM1, OPRK1, OPRD1

Gene group: Opioid receptors (OPR)
Opioid receptors are a group of G protein-coupled receptors with opioids as ligands. The endogenous opioids are dynorphins, enkephalins, endorphins, endomorphins and nociceptin. The opioid receptors are ~40% identical to somatostatin receptors (SSTRs). Opiate receptors are distributed widely in the brain, and are found in the spinal cord and digestive tract.
Identifier: HGNC group 245
Parent terms: subgroup of Peptide receptors
